PMC2724047 F5
Homo sapiens, Enrichr library PFOCR Pathways 2023

Study: PMC2724047
Set type: genes read from a pathway figure of a published paper
Resource: https://pfocr.wikipathways.org/

Genes (9):
PDK1, FGFR4, AKT2, HRAS, BRAF, ERBB3, CDC42, AKT1, ERBB2
